# mitochondrial respiratory chain complex IV (GO:0005751)

Organism: Drosophila melanogaster
Source: FlyEnrichr library GO Cellular Component 2018
Set type: genes annotated to a Gene Ontology cellular component

Genes (14):
COX5BL COX5A COX4 COX4L levy COX7C ND-MLRQ cype COX7A COX7CL COX7AL COX5B COX6B COX6AL
